Organism: Mus musculus
Source: miEAA, miRWalk GO mature

microRNAs (9):
- mmu-miR-92a-3p
- mmu-miR-195a-5p
- mmu-miR-449a-5p
- mmu-let-7b-5p
- mmu-miR-758-3p
- mmu-miR-16-5p
- mmu-miR-203-3p
- mmu-miR-15a-5p
- mmu-miR-122-5p

microRNA set: GO0031571 mitotic cell cycle g1 s transition dna damage checkpoint
